Transcription factor: AG (K-box region and MADS-box transcription factor family protein)
Species: Arabidopsis thaliana
Database: UniBind robust binding sites
Method: ChIP-seq peaks with a well-placed motif match, within 1000 bases of a transcription start site

Genes with a site, most supported first (1718):
ARV1, AT1G01320, AT1G01335, AT1G01540, AT1G04047, AT1G01880, AT1G01890, SPL8, HFR1, AT1G02350, ARFD1A, NIMIN1, AT1G02470, AT1G02590, AT1G03180, ATDUF1, DBE1, 2A6, AHP5, FLA9, VPS2.3, AT1G03960, RPS15, AT1G04390, AT1G04430,
AT1G04500, TPR4, AT1G04540, AT1G04780, TUA4, AT1G04945, MAPKKK18, AT1G05120, POM1, AT1G05860, AT1G05950, AT1G06100, AT1G04453, ARA-2, TPS7, AT1G04523, Plsp2A, AT1G07160, AT1G07170, AT1G07480, SCL14, AT1G04597, APK1A, AT1G04607, PLL5,
AT1G07650, ECA4, AT1G07680, ECA1, AT1G08110, AT1G08210, AT1G09490, iPGAM1, SK41, XBCP3, ERG28, BCAT-2, AT1G10120, WLIM1, MPK1, AT1G10225, AT1G10586, AT1G10740, AT1G10745, SYP125, AT1G11320, AT1G04857, AT1G11590, AT1G11700, AT1G11785,
ADT1, AT1G11925, AT1G12120, AT1G12130, RFL1, AT1G12380, ARK3, UGE1, MIR8166, RTFL17, RAV1, AT1G13390, AT1G13410, AT1G13480, AT1G13485, AT1G13760, RUS3, FUT9, IQD28, AT1G14518, AT1G05103, AT1G05107, AT1G14600, MAP65-7, KNATM,
HMGA, GAI, AT1G15120, AVP1, WAKL4, AT1G16705, AT1G16840, GSTU26, AT1G05313, AT1G17940, AT1G18270, AT1G18280, BEE1, AT1G18470, RBL12, AT1G18720, PnsB4, AT1G19160, AT1G19330, AT1G19460, iqd32, APS2, AT1G19930, CAT3, ASG5,
XCP2, AT1G20870, AT1G20875, AT1G20890, AT1G21050, AT1G21340, AT1G21380, AT1G21670, AT1G22140, AT1G05727, AT1G22180, AT1G22460, AT1G22810, AT1G22830, AT1G23170, AT1G23330, AT1G05807, AT1G05813, AT1G23390, AT1G23780, AT1G23790, AT1G05857, AT1G24145, SEP3, AT1G05863,
AT1G24310, ZFP7, AT1G24650, ASB1, AT1G05947, AT1G05953, MYB116, AT1G05963, TEM1, AT1G05977, AT1G26100, AT1G26270, AT1G06023, MYB117, AT1G26921, AT1G27210, AT1G27350, ATCSA-1, BBX13, AT1G28060, SCPL45, AT1G28180, DYL1, AT1G06157, VOZ1,
AT1G29270, COR314-TM2, AT1G29600, RKF1, CARB, PDH-E1 BETA, AT1G30130, AT1G30320, ERD4, ABCC1, ABCC12, PHV, KUP10, MIR404, AT1G31760, AT1G31920, XLG3, AT1G32090, AT1G32120, KAN2, HSFA1D, AT1G32337, AT1G06557, NRT1.5, AT1G32460,
AT1G32650, AT1G32660, AT1G32763, NAC014, GTL1, AT1G33270, AT1G33415, AT1G33420, AT1G33890, PP2-A4, AT1G33950, AT1G06723, AT1G34010, AT1G34015, AT1G34418, AT1G34470, MIR773b, ANNAT1, PUM10, AT1G36150, AT1G36960, AT1G42480, AT1G43145, AT1G43765, AT1G07233,
RAB18, AT1G44820, AT1G44835, AT1G07317, CYCA3;4, 3BETAHSD/D1, AT1G47330, AT1G47370, RBP47C, AT1G47497, RBP47C', AT1G47740, AT1G47780, AT1G47820, AT1G47900, AT1G48010, CIPK17, AT1G48953, AT1G49225, AT1G49520, RBP47A, ICK5, CXE5, AT1G07583, AT1G49790,
AT1G50020, MIR5636, TAS1B, AT1G50060, AT1G50390, AT1G50400, AT1G50410, AT1G50750, AT1G07717, AT1G07723, UCN, AT1G07733, AT1G07737, AT1G07743, AT1G51400, AT1G51402, 4CL1, ILL5, IAA18, AT1G07777, AT1G07793, MIR406, LEA7, AT1G52905, AT1G53030,
AT1G53035, DRP5A, AT1G53220, DJ1B, AT1G53282, AT1G53380, AT1G07877, AT1G53400, AT1G53430, AT1G53440, UBP1A, AT1G07947, CID3, BRX-LIKE3, PES1, AT1G54575, AT1G54820, FRUCT5, AT1G55200, AT1G55205, BCDH BETA1, LAS, AT1G55805, UKL3, AT1G56180,
AT1G56190, AT1G56500, AT1G56555, A/N-InvA, SVB, GolS2, AT1G56612, AT1G56690, AT1G57540, SAB, AT1G59550, ZCF61, AGL49, AT1G08297, AT1G60160, emb1220, AT1G60420, NIK3, SNRK2.10, IRT3, AT1G60970, VIP5, AT1G08383, AT1G61330, AT1G61920,
PTR6, AT1G08523, AT1G62660, AT1G62760, AT1G62870, NRPD1A, AT1G63590, AT1G63640, MURE, AT1G63820, AT1G63830, NPR1, AT1G64420, AT1G64430, G-TMT, AT1G65295, AT1G65342, HEXO3, AT1G65720, AT1G65810, AT1G66260, AT1G66360, AT1G66465, SUC7, AT1G66900,
AT1G08883, TRM22, AT1G67050, AT1G08893, AT1G08897, AT1G67310, AT1G67480, LOX6, KCR1, CLE8, AT1G67855, AT1G67856, ANN5, IAR1, AT1G08967, AT1G68440, AT1G68490, AT1G08997, AT1G68580, TADA, AT1G68862, SOFL2, AP1, AT1G09043, AT1G09047,
AGO7, MYB105, AT1G69580, AT1G69587, TCP15, AT1G09137, AT1G70175, AT1G70180, AT1G70480, AT1G70600, ABCB26, AT1G09197, AT1G70780, AT1G71691, AT1G71828, SERK1, AT1G09277, AT1G09283, AT1G72410, AT1G72430, AT1G72500, PSD, AT1G72570, AT1G09333, TRFL6,
AT1G72740, TIM23-2, AT1G72755, AT1G72880, AT1G73120, AT1G73130, AT1G73390, AT1G73400, MIR159a, SARD1, AT1G73920, TRM4, AT1G09433, AT1G74300, AT1G74330, MYB95, AT1G74510, AT1G74750, PTAC2, AT1G74860, AT1G74910, AT1G75060, AT1G75070, AT1G75190, AT1G75530,
AT1G75760, AT1G75770, AT1G09583, VPS35B, AT1G75890, AT1G76170, AT1G76600, AT1G76660, AT1G76920, AT1G09697, MAF1, STP14, AT1G77220, AT1G77280, AT1G77525, AT1G77610, SULTR1;2, AT1G09773, AT1G78040, UNE2, PUM7, AT1G78170, AT1G09827, TPS1, AT1G78740,
AT1G78865, UBC35, AT1G79170, AT1G79190, NHX6, HP6, AT1G80500, AT1G80690, AT1G80700, AT2G03885, AT2G01460, CLE16, TOM3, AT2G04335, AT2G03040, AT2G03280, AT2G03290, AT2G03980, AT2G04940, AT2G05220, AT2G05810, AT2G05812, AT2G05910, MOD1, HEN2,
AT2G05155, AT2G07621, AT2G07676, AT2G07768, AT2G07792, AT2G07695, AT2G07798, AT2G07638, AT2G07719, AT2G07721, AT2G07724, AT2G07725, AT2G07738, AT2G07795, MAK10, AT2G11005, AT2G11270, AT2G11910, AT2G05695, AT2G13950, AGL44, AT2G14255, PIP, APK, AT2G14850,
AT2G14860, AT2G06365, AT2G15320, NRPE3B, AT2G15695, SQN, AT2G15830, AT2G16250, AT2G06625, PAP10, AT2G06695, AT2G16586, IDH2, AT2G17140, AT2G17300, AT2G06905, AT2G06935, HMG2, TRM26, AT2G18140, AT2G18193, COAD, TPS11, AT2G18876, AT2G19210,
AT2G19460, TET2, MIOX2, OZF1, LCV1, RPT2b, GAUT10, AT2G20930, AT2G20940, AT2G20950, GRP2B, AT2G21120, AT2G21250, PE11, RD2, RIBA2, AT2G22530, SVP, MIR405a, IAA8, AT2G22690, AT2G22955, AT2G22960, AT2G07855, scpl10,
AT2G23020, GH3.3, ATRER1C1, AT2G23790, AT2G24030, AT2G24040, PRPL35, AT2G24240, AT2G08025, AT2G24360, HA5, RSZ22a, UBP19, AT2G24700, AT2G08070, AT2G08075, AT2G24880, ENODL14, MIR156a, RR12, HCS1, AT2G25920, AT2G26100, CYP711A1, MIR825,
AT2G26230, CID7, AT2G26750, AT2G08175, AT2G08180, SCAB1, AT2G26780, PAG1, CAM5, AT2G27060, AT2G27090, SE, AT2G27260, TAS1A, AT2G27402, FD3, HDT4, AGO5, SCPL51, BLH8, CPN60A, AT2G28080, AT2G28130, AT2G28320, RAP2.7,
XBAT31, AT2G08300, AT2G29020, PUM3, AT2G08355, AT2G30000, TBL45, AT2G30020, BLOS1, AT2G30480, RPT2, LGT5, AT2G08410, COQ3, AT2G31040, ADS2, GUN1, AT2G31800, AT2G31810, AT2G31850, AT2G32110, AT2G08525, ARASP, AT2G32520, AT2G32840,
AT2G33010, AT2G08590, BBX12, AT2G33585, CRL1, AT2G08650, AT2G34110, AT2G34238, AT2G34330, PHB, CLE42, KUP11, BRXL1, AT2G35612, AT2G35637, CSLA07, SAMTL, OFP15, ABS2, ABI5, AT2G36600, AT2G08825, GAMMA-TIP, AT2G36860, NAP12,
TRFL8, AT2G37240, ADK, AT2G08870, AS1, ZFP10, AT2G37840, AtIPCS2, AT2G37950, AT2G37990, AT2G08920, MIR390a, LTP2, AT2G39130, SNZ, AT2G09025, AT2G39260, AT2G39270, AT2G09050, ABCB6, AT2G39560, ACR9, TAS1C, AT2G09095, AT2G09100,
LHCB4.3, AT2G40230, AtCaN2, AT2G40480, KT2, WRKY54, ATG18C, DPE2, AT2G09215, EEL, AT2G09235, CRK1, AT2G41170, AT2G09240, SSL2, BOP2, AT2G41390, AT2G41550, ACA4, AT2G09285, TFIIB, AT2G42290, AT2G42300, PP2A-3, AT2G42510,
AT2G09380, AT2G42730, RPL16A, SHP2, PIF4, AT2G43120, AT2G43465, AT2G09490, AT2G44500, RAB6A, MTACP-1, CYCP4;1, AT2G09545, AT2G44800, AT2G44798, AT2G44940, ASG3, AT2G45120, AT2G45135, HAM1, AT2G09615, AT2G09620, AT2G09630, AT2G09635, SAP18,
AGL6, AGL20, AT2G45850, PIP1B, AT2G46000, BRM, UBC6, AT2G09680, AT2G09685, AT2G09690, AT2G46190, AT2G46192, AT2G09715, CPC, AT2G46420, CNGC12, AT2G46455, AT2G46460, ARF11, CYP78A6, KCS13, AT2G46930, AT2G46995, AT2G47200, AT2G47210,
AT2G09845, MIR403, AT2G47480, AT2G47485, NF-YB5, MTO1, AT3G00995, AT3G01005, AT3G01360, CFM2, AT3G02160, SEP2, GAUT9, SAMDC, AT3G02500, AT3G03170, AT3G03270, AT3G03272, AT3G01295, NAC046, SEC, LSH2, EIN4, CYSD1, AT3G04960,
LRS1, AT3G05100, AT3G05470, AT3G05500, AT3G01665, AT3G05640, AT3G05685, LACS6, AT3G05975, AT3G01815, AT3G06340, TLP9, AT3G01835, AT3G01845, AT3G06440, PDK, AT3G06750, PAP15, AT3G07270, PEX13, AT3G07565, COL9, MAPKKK6, SCPL27, FRD3,
MYB83, AT3G09000, AT3G09380, EXO70H4, PAH1, AT3G09570, AT3G09630, AT3G09735, AT3G09980, AT3G10015, AT3G10040, PUM4, SDP6, AT3G10530, ASD1, MIR158a, AT3G10750, AT3G10770, AT3G10780, AT3G10990, AT3G11000, AT3G11100, AT3G11850, AT3G12190, AT3G12460,
TRFL9, HAC5, ABCC3, AT3G13150, AT3G13180, AT3G13190, AT3G13370, AT3G13670, AT3G02775, AT3G14220, AT3G02995, SWEET2, DJ1A, ERF4, AT3G03035, AT3G03045, AT3G03075, AT3G03155, AT3G15610, AT3G15710, PIFI, FAD5, PSAH-1, PAB6, AT3G03335,
PAP1, AT3G03375, TPR2, AAE7, ECT6, AT3G03465, AT3G03475, MTO3, AT3G17400, IAA31, AT3G17850, AT3G17940, AT3G17950, XPL1, AT3G03605, AT3G18050, AT3G03615, BGLU44, AT3G18230, AT3G03705, AT3G18600, MIR418, AT3G18900, KRP6, AT3G03805,
ATCAD4, AT3G19540, AT3G03825, AT3G19680, AT3G19950, AT3G20170, AT3G20260, AT3G20270, AT3G20340, AT3G20490, AT3G20800, JMJD5, AT3G21330, AT3G22104, IAA2, SUP, ERF1, AT3G23300, AT3G04585, AT3G23650, AT3G23700, Tic22-III, GAE6, ING1, AT3G24020,
AT3G24150, PMP, MIR8169, CHR40, VRN5, AT3G04705, AT3G04725, AT3G25240, AOC2, CLE27, AT3G04995, AT3G26135, CYP71B20, AT3G26490, AT3G05045, ARO4, NUDX13, CCB1, AFB2, AT3G05095, MIR169j, UKL2, AT3G27270, PUX1, AT3G27320,
SDH2-1, SGF29a, AT3G27470, AT3G27680, LHCB2.3, AT3G27700, AT3G05305, MDAR4, AT3G27880, KLCR2, AT3G28243, AT3G28520, AT3G28850, MYB110, AT3G29075, AT3G29230, AT3G29300, RIK, MYB121, ERD5, AT3G06245, ARP6, AT3G06325, MIR5642a, AT3G41761,
AT3G41762, AT3G41768, AT3G06675, AT3G43990, AT3G44190, AT3G44370, AT3G44610, AT3G06935, AT3G44810, MIR8165, AT3G45180, AT3G45230, AT3G45638, AT3G07435, AT3G46540, AT3G46585, PTAC16, AT3G46990, ftsh7, AT3G47120, AT3G47130, AT3G47190, AT3G07665, AT3G07675, TCP14,
SRO4, AT3G47800, EDS1, AT3G48240, CYP71A24, BT2, AT3G48410, AT3G48420, CXE12, AT3G48980, AT3G49045, AT3G49050, AT3G49340, AT3G49350, AT3G49460, AT3G49550, AT3G50540, AT3G50590, MIR8167c, AT3G50790, AT3G50800, COR413-PM2, FER, AT3G51670, AT3G51720,
AT3G51750, AT3G08230, AT3G52105, UEV1D-4, AT3G52700, MDAR1, AT3G53140, RAB8, AT3G53611, AT3G53830, AT3G08370, AT3G54210, SCR, AP3, AT3G54470, SETH3, AT3G54880, SMZ, AT3G55140, MIR172d, AT3G55570, U5.4, AT3G55665, AT3G55677, U5.1*,
AT3G55890, MRLK, AT3G56370, AT3G56670, CIP111, AT3G08725, AT3G57072, NRPE5, AGL16, BG1, AT3G57280, AT3G57370, AT3G57380, AGL18, AT3G57800, SCE1, SPL15, AT3G58560, TTL4, AT3G58690, AT3G58770, SHP1, PIL6, AT3G09195, AT3G59440,
LAP3, AT3G59765, AT3G59950, ASHH4, BGLU16, SHOT1, AT3G60580, AT3G60670, TTN1, AT3G60750, AT3G60980, GAUT1, HDG1, HWS, POB1, MIR166b, AT3G61898, AT3G09775, AT3G62860, AT3G63003, AT3G63006, GID1B, EDL3, AT3G63070, AT3G63340,
AT-HSFA7B, BB, MEE44, AT4G00300, AT4G00420, CCT, iqd17, ECA2, AT4G00905, CPL3, GBF2, AT4G01130, AT4G01170, UMAMIT31, UMAMIT30, AT4G01460, AT4G03875, PPOX, CRK, AT4G02010, MSH6, AT4G02100, AT4G02170, AT4G02180, AT4G02480,
IDD12, AT4G04235, UBQ14, AT4G04335, AOP3, AT4G04630, AT4G04957, MYB74, CSLC12, AT4G08028, AT4G05365, AT4G05375, AT4G05385, AT4G08170, AT4G08370, SAH7, AT4G05605, AT4G05660, FBW2, AT4G09160, FBH2, CINV2, AT4G09620, AT4G05730, AT4G09640,
AT4G09965, AT4G09970, AT4G10080, AT4G10200, AT4G10390, AT4G11655, AT4G11680, AT4G11690, AT4G11790, CCS52A2, AT4G11990, AHL1, AT4G05985, AT4G12370, SKU5, TPPF, ORP2B, scpl20, AT4G06135, AT4G13580, AT4G13720, AT4G13730, AT4G14290, AT4G14300, AT4G14620,
AT4G14695, AT4G14720, AT4G14740, TCX2, AT4G14900, AT4G15010, AT4G15020, AT4G15025, CYP702A5, AT4G15730, VAMP724, AT4G15790, SWEET17, FCA, SVR7, AT4G16545, AT4G16748, AT4G16750, AT4G17360, AT4G17370, ERF6, TPS5, AT4G17810, PYR1, AT4G06795,
AT4G18440, AT4G18650, CIPK12, AT4G19010, CMT2, AT4G06880, MIR168a, AT4G19920, AT4G20150, AT4G20160, AT4G20930, AT4G20935, PUB8, FBS2, AT4G21515, AT4G07025, NRT1.8, AT4G21870, AT4G21880, SRF8, PUX3, AT4G22160, AT4G07055, AT4G07060, AT4G22790,
AT4G22860, AGL19, ESP, UTR2, RBL7, AT4G23090, AT4G07115, AT4G23390, PIP1;5, TRE1, AT4G07385, CBF2, DTX35, PUM6, AT4G25885, CIL, PIRL8, AT4G26620, FIM1, BBX28, PHOS34, AT4G07845, AT4G07855, PPI1, TAP38,
AT4G27900, SLAH2, AT4G27980, AT4G07975, AT4G28080, sks10, AT4G28397, AT4G28460, RIC7, AT4G28870, ckl3, AT4G29030, AT4G29090, PFK1, AT4G08205, AT4G29700, MTO2, AT4G30020, AT4G30050, AT4G30097, AT4G30100, VEL1, AT4G30250, AT4G30450, AT4G30490,
AT4G30500, WRKY32, AT4G30940, SIP3, AT4G30990, AT4G31340, AT4G31450, WRKY11, ENODL15, PGR3, MIR156c, BAT1, AT4G08585, AT4G08595, AT4G31960, AT4G32020, AT4G32290, SHS1, AT4G32460, GAMMA-VPE, ATH1, FAB1A, AT4G08785, ADR1-L1, AT4G33310,
AT4G33625, EX1, OST1, CYCD3;1, KCS16, AT4G34420, BLH6, AT4G34790, ROC5, XDH2, AT4G34910, AT4G35080, AT4G35150, AT4G09125, LOG5, AT4G35220, BSK1, WOX13, CST, AT4G09235, AT4G35670, STY17, RTFL6, AT4G35840, CSDP1,
AT4G36032, ALDH3F1, AT4G36460, AT4G36520, HOS3-1, IRX14, AT4G09415, AT4G09445, AT4G36925, HCF164, AT4G37210, MYB73, AT4G37435, AT4G37440, HLS1, BT5, GRF2, AGL21, AT4G38640, AT4G38650, GRP2, AT4G09755, AT4G39020, BZS1, AT4G09855,
AT4G39470, CYP96A9, PLAT1, LAC8, AT5G01075, AT5G01080, AT5G00750, AT5G00755, AIRP2, AT5G01595, FER1, AT5G01610, AT5G00785, AT5G00805, AT5G01950, AT5G01960, AT5G02910, AT5G03285, FBA4, GYRB3, AT5G04250, AT5G04347, AT5G04350, BTR1L, AT5G04440,
VTE5, AT5G04680, AT5G04937, DFB, AT5G05985, PRA1.A2, AT5G06060, AT5G06130, AT5G01245, DPA4, AT5G06865, PGIP2, AT5G06970, AT5G06980, EMS1, AT5G01385, AT5G07380, GDH2, PEI1, AT5G07580, AT5G07620, NAC080, AT5G07940, AT5G08055, AT5G08060,
AT5G08075, SYP132, MIR162a, NF-YB12, AT5G01535, AT5G08230, AT5G08520, AT5G01585, MIR166d, AT5G08770, AT5G08780, AT5G09300, EXL4, AT5G09445, AT5G09620, AT5G09700, AT5G09760, CYP78A7, PROPEP5, AT5G10130, AT5G10150, AT5G10290, MES5, AT5G10740, AT5G10745,
AT5G10946, APT5, CYC3B, AT5G11310, AT5G11700, AT5G11710, AT5G11900, AT5G12060, PYD2, CLE40, AT5G13100, AT5G13360, AT5G13400, AT5G13770, AGL15, TBP1, AT5G13825, AT5G02135, KNU, AT5G14230, AT5G14370, AT5G14480, NAC085, AT5G14495, AT5G02265,
SK13, AT5G14710, AT5G14790, AT5G15050, AT5G15120, GASA4, AT5G15340, AT5G15420, AT5G15430, AT5G15950, AT5G16010, CRS1, AT5G02575, TIC40, AT5G17160, UGP2, AT5G17760, CBR, WOX12, TRP1, VDD, AT5G18005, APY2, AT5G18550, AT5G18748,
AT5G18750, AT5G02945, AT5G02955, AT5G02985, AT5G03005, AT5G19100, AILP1, AT5G19510, AT5G03115, PI, SUS1, EIF2 BETA, TSL, AT5G21950, AT5G21280, TPR7, AT5G22310, AT5G22430, AT5G22600, CSLA02, AT5G23100, TT16, PFD5, RUP2, AT5G23850,
AT5G24000, AT5G24010, SIGE, AT5G24130, AT5G25270, AT5G25280, EBF2, AT5G25360, AT5G25580, AT5G04025, AT5G04125, GATA12, AT5G26290, AT5G26360, AT5G26850, TRM8, DPD1, AT5G27220, CYCH;1, RECQSIM, EMB2775, AT5G27860, AT5G04575, AT5G04585, AT5G27930,
AT5G28237, LSH1, AT5G28491, AT5G30495, AT5G32440, AT5G35170, LSP1, GS2, AT5G35753, AT5G35760, AT5G36002, ARF8, AT5G37473, ARLA1A, AT5G37750, AT5G37760, NIP4;1, AT5G37870, RAD23D, AT5G38610, AUG5, AT5G38890, EDL2, AT5G05905, MIR3933,
AT5G39365, AT5G39370, SGR4, VIM3, AT5G39590, MIR169c, MIR869, AT5G40050, AT5G40060, AT5G40190, DEG9, AT5G40275, ERA1, AT5G40540, AT5G41071, GDPD2, AT5G41110, AT5G41380, AT5G42170, AT5G42210, AT5G42220, PUB15, AT5G42350, AT5G42490, ATAUX2-11,
KCS20, AGO10, AT5G44265, AT5G44270, AT5G06595, AT5G06615, AT5G44590, AT5G44860, MIR168b, AT5G45470, AT5G45475, SUV2, CHLI2, AT5G46160, LARP6a, U6.29, AT5G46560, BSK2, AT5G46710, PYL1, AT5G47180, AT5G47250, AT5G47260, PME5, AT5G07015,
AT5G47635, NF-YB2, AT5G47730, AT5G47740, RAD52-2, AT5G47930, BBX8, AT5G49100, AT5G49110, AT5G49350, FRO7, RUS6, AT5G50090, QS, CP31B, AT5G50360, AT5G50361, AT5G51110, PABN1, AT5G51260, RGF5, AT5G07805, AT5G51795, AT5G07845, AT5G51900,
AT5G51910, AT5G51915, AT5G07855, BAG1, AT5G52430, HCF106, AT5G52545, AT5G52547, AT5G53020, VPS26A, CB5-E, PLR1, AT5G53770, AT5G53930, LHCB3, AT5G08195, AT5G54450, AT5G54460, BBX29, AT5G55180, AT5G55530, AT5G55640, AT5G55860, AT5G08445, AT5G56220,
WRKY2, ATCRT1, AT5G08575, PUM12, AT5G08585, PRF3, AT5G56670, SYNC1, AT5G56690, ET2, AT5G56790, AT5G56880, AIL5, AT5G57410, AT5G57570, AT5G57650, AT5G57655, AT5G57720, AT5G58110, AT5G58412, AT5G58510, AT5G58520, AT5G58530, FOLK, PSY1,
AT5G58660, AT5G58900, AT5G59740, RIBA3, AT5G60142, AT5G60150, RIP5, AT5G60215, AT5G60530, AT5G08960, AT5G60630, AT5G60670, AT5G60710, AGL8, AT5G61090, AT5G61120, AT5G61290, AT5G62080, AGL42, AT5G09050, AT5G62260, AT5G62560, AT5G09095, AT5G62970, AT5G63120,
AT5G63130, AT5G63270, AT5G63280, MIR166g, TBL14, AT5G64030, AGP1, AT5G64550, XYL4, EMB3144, AT5G64590, WRKY51, AT5G65030, ACX2, AT5G65120, AT5G65260, RABA4a, GCL1, AT5G65290, AT5G09365, AT5G09375, AT5G65910, DAR7, AT5G66720, AT5G09695,
IDD1, sks17, AT5G09825, AT5G09835, ATMG00010, ATMG00280, ATMG00710, ATMG00780, ATMG00790, ATMG00800, ATMG00810, AT2G07675, AT2G07751, ATMG01160, atp6-2, ATMG01230, ATMG01260, ATMG01330
